# GALNT12

Organism: Homo sapiens
Source: Enrichr library BioPlex 2017
Set type: proteins that physically interact with the named protein or belong to its complex
Resource: http://bioplex.hms.harvard.edu/

Genes (20):
A2M, ADAM33, B3GNT3, CD1B, CHST8, FUT3, GALNT7, HLA-E, HPX, LAMP3, LYPD4, MGAT4C, MPPE1, ODAPH, PIANP, PNLDC1, PTPRA, RXYLT1, TCTN2, TMPRSS11B
